Organism: Mus musculus
Source: Gene Ontology annotations
Aspect: biological process
Evidence codes: IDA direct assay; IEA electronic annotation; IMP mutant phenotype; ISO sequence orthology

Genes annotated directly (9):
- Ackr5 (atypical chemokine receptor 5): involved in, IDA PMID:37554323; ISO
- Ccl5 (C-C motif chemokine ligand 5): involved in, IEA
- Padi2 (peptidyl arginine deiminase, type II): involved in, IEA; ISO
- Rnf113a1 (ring finger protein 113A1): involved in, ISO
- Rnf113a2 (ring finger protein 113A2): involved in, ISO
- Robo1 (roundabout guidance receptor 1): involved in, ISO
- Sh2b3 (SH2B adaptor protein 3): involved in, IMP PMID:15337790
- Slit2 (slit guidance ligand 2): involved in, IEA; ISO
- Slit3 (slit guidance ligand 3): involved in, IEA; ISO

GO term: negative regulation of chemokine-mediated signaling pathway
Any process that decreases the rate, frequency or extent of a chemokine-mediated signaling pathway.
Identifier: GO:0070100
Synonyms: negative regulation of chemokine-mediated signalling pathway
Parent terms: is a negative regulation of cytokine-mediated signaling pathway; is a negative regulation of G protein-coupled receptor signaling pathway; is a regulation of chemokine-mediated signaling pathway
Regulates: negatively regulates chemokine-mediated signaling pathway
